# protein localization to Golgi apparatus

Organism: Caenorhabditis elegans
Source: Gene Ontology annotations
Aspect: biological process
Evidence codes: IBA biological aspect of ancestor

A process in which a protein is transported to, or maintained in, a location within the Golgi apparatus.

Genes annotated directly (3):
- paqr-3 (Progestin and AdipoQ Receptor family): involved in, IBA
- T03F1.12 (Protein SYS1 homolog): involved in, IBA
- Y54E10BR.2 (ADP-ribosylation factor-related protein 1): involved in, IBA

Further genes annotated to more specific terms (2):
- arl-5 (ADP-ribosylation factor-like protein 5)
- rei-1 (Guanine nucleotide exchange factor rei-1)

Identifier: GO:0034067
Synonyms: protein localisation in Golgi apparatus; protein localization in Golgi apparatus
Parent terms: is a protein localization to organelle
Child terms with annotated genes: protein localization to Golgi membrane (2)
